SULCONAZOLE
Homo sapiens, Probes & Drugs

Targets (5):
- CYP1A2 (cytochrome P450 family 1 subfamily A member 2): biochemical pActivity 6.7
- CYP2C9 (cytochrome P450 family 2 subfamily C member 9): biochemical pActivity 7.7
- CYP2D6 (cytochrome P450 family 2 subfamily D member 6 (gene/pseudogene)): biochemical pActivity 6.9
- CYP2C19 (cytochrome P450 family 2 subfamily C member 19): biochemical pActivity 8.0
- CYP3A4 (cytochrome P450 family 3 subfamily A member 4): biochemical pActivity 6.2
